Organism: Homo sapiens
Source: Harmonizome dataset GO Biological Process Annotations 2015
Set type: biological process

Genes (53):
- ACSL6 (acyl-CoA synthetase long chain family member 6)
- PTGS2 (prostaglandin-endoperoxide synthase 2)
- IGF2 (insulin like growth factor 2)
- PLA2G6 (phospholipase A2 group VI)
- CREBL2 (cAMP responsive element binding protein like 2)
- APOA5 (apolipoprotein A5)
- IFNG (interferon gamma)
- SIRT4 (sirtuin 4)
- TNF (tumor necrosis factor)
- LDLR (low density lipoprotein receptor)
- PRKAA1 (protein kinase AMP-activated catalytic subunit alpha 1)
- FGF1 (fibroblast growth factor 1)
- INS (insulin)
- MTOR (mechanistic target of rapamycin kinase)
- PLIN5 (perilipin 5)
- CTDNEP1 (CTD nuclear envelope phosphatase 1)
- HTR2C (5-hydroxytryptamine receptor 2C)
- NR1H3 (nuclear receptor subfamily 1 group H member 3)
- HTR2B (5-hydroxytryptamine receptor 2B)
- MID1IP1 (MID1 interacting protein 1)
- WNT4 (Wnt family member 4)
- APOA1 (apolipoprotein A1)
- MAPK9 (mitogen-activated protein kinase 9)
- AKT1 (AKT serine/threonine kinase 1)
- CCN1 (cellular communication network factor 1)
- AVPR1A (arginine vasopressin receptor 1A)
- SORBS1 (sorbin and SH3 domain containing 1)
- FABP3 (fatty acid binding protein 3)
- NR1D1 (nuclear receptor subfamily 1 group D member 1)
- CYP17A1 (cytochrome P450 family 17 subfamily A member 1)
- ZP3 (zona pellucida glycoprotein 3)
- BMP6 (bone morphogenetic protein 6)
- ABCG1 (ATP binding cassette subfamily G member 1)
- APOE (apolipoprotein E)
- POR (cytochrome p450 oxidoreductase)
- IL1B (interleukin 1 beta)
- ANXA1 (annexin A1)
- NR1H2 (nuclear receptor subfamily 1 group H member 2)
- AVP (arginine vasopressin)
- SREBF1 (sterol regulatory element binding transcription factor 1)
- AGT (angiotensinogen)
- GPLD1 (glycosylphosphatidylinositol specific phospholipase D1)
- PRKCD (protein kinase C delta)
- CREB1 (cAMP responsive element binding protein 1)
- TCF7L2 (transcription factor 7 like 2)
- HSD17B13 (hydroxysteroid 17-beta dehydrogenase 13)
- MLXIPL (MLX interacting protein like)
- HTR2A (5-hydroxytryptamine receptor 2A)
- APOC2 (apolipoprotein C2)
- ACSL3 (acyl-CoA synthetase long chain family member 3)
- SCARB1 (scavenger receptor class B member 1)
- CNEP1R1 (CTD nuclear envelope phosphatase 1 regulatory subunit 1)
- IGF1R (insulin like growth factor 1 receptor)

Set: positive regulation of lipid biosynthetic process
Any process that activates or increases the frequency, rate or extent of the chemical reactions and pathways resulting in the formation of lipids. (Gene Ontology, GO_0046889)
Link: http://amigo.geneontology.org/amigo/term/GO:0046889
